Organism: Homo sapiens
Source: Enrichr library TargetScan microRNA 2017
Set type: predicted targets of a microRNA
Resource: http://www.targetscan.org/

Genes (1957):
A1CF, AAK1, ABCB8, ABCC1, ABCD1, ABCF2, ABHD13, ABHD4, ABI2, ABITRAM, ABLIM1, ABLIM3, ABR, ABTB1, ACADSB, ACADVL, ACIN1, ACP3, ACSL5, ACSL6, ACSS2, ACTL6A, ACTN2, ACTR1A, ACVR1B,
ACVR2A, ACVR2B, ACVRL1, ADAM12, ADAMTS18, ADAMTSL4, ADAR, ADCY5, ADCY9, ADD2, ADGRA1, ADGRA2, ADGRF5, ADGRG3, ADGRG5, ADGRL1, ADIPOQ, ADIRF, ADM2, ADO, ADORA1, ADPGK, ADPRH, AFAP1, AFDN,
AFF4, AGAP2, AGPAT1, AGPAT4, AGPS, AGTRAP, AHCYL2, AHI1, AHRR, AK2, AKAP11, AKT2, AKT3, ALAD, ALDH1A1, ALDH1A3, ALDH1L2, ALDH3A2, ALDOA, ALG1, ALG2, ALOXE3, ALPK3, AMER1, AMOTL1,
AMPD2, AMPH, AMZ1, ANAPC7, ANGEL1, ANGPTL2, ANGPTL4, ANK2, ANKRD10, ANKRD13A, ANKRD17, ANKRD23, ANKRD44, ANO10, ANTXR1, AOC3, AP5S1, APAF1, APBA1, APBB1IP, APCDD1L, APH1B, APLN, APLP2, APOA5,
APOBEC3F, AQP3, ARAF, ARC, ARF1, ARF3, ARFGAP2, ARFIP2, ARFRP1, ARHGAP30, ARHGAP35, ARHGEF18, ARHGEF37, ARHGEF39, ARHGEF4, ARHGEF7, ARID4A, ARK2C, ARL11, ARMC5, ARMC7, ARMCX5-GPRASP2, ARPC1B, ARPC2, ARPIN,
ASAP3, ASB13, ASB16, ASB2, ASB4, ATAD2B, ATCAY, ATG13, ATOH8, ATOSB, ATP11A, ATP2C2, ATP5MK, ATP6AP1, ATP6V1B2, ATP7A, ATP8A1, ATP8B2, ATPAF1, ATRAID, ATRN, ATXN1, ATXN1L, ATXN2L, ATXN7L1,
ATXN7L3, ATXN7L3B, AUTS2, AZIN2, B3GALT5, B3GLCT, B3GNT2, B3GNT7, BACH2, BAD, BAHCC1, BAIAP2, BATF2, BAZ1B, BBS1, BBS12, BBX, BCAS1, BCCIP, BCL11A, BCL2L2, BDNF, BEND2, BEND3, BEST4,
BFAR, BHLHE41, BID, BMERB1, BMP4, BMPR2, BNC2, BPIFA2, BRAP, BRINP2, BRIP1, BTBD19, BTBD2, BTN3A2, BTN3A3, C10orf71, C11orf87, C14orf119, C17orf107, C19orf44, C1GALT1, C1orf116, C1orf198, C1orf21, C1orf216,
C1orf226, C1QL4, C1QTNF8, C21orf91, C22orf46P, C2CD4C, C3orf22, C3orf62, C5orf15, C6orf136, C8orf33, C9orf57, C9orf72, CAB39L, CACFD1, CACNA1C, CACNA1I, CACNG2, CADM1, CADM2, CADPS, CALU, CAMK2A, CAMK2B, CAMK2N1,
CAMK4, CAMKK1, CAMTA2, CANX, CAPN10, CAPN5, CARHSP1, CASC3, CASK, CASKIN1, CASP14, CASP2, CASTOR3P, CASZ1, CAV1, CAV3, CBFA2T2, CBL, CBX1, CBX7, CCBE1, CCDC120, CCDC127, CCDC172, CCDC174,
CCDC3, CCDC6, CCDC69, CCDC88C, CCDC93, CCDC97, CCL13, CCL22, CCN4, CCNF, CCNI2, CCNJL, CCR7, CCSER1, CD151, CD164L2, CD1D, CD274, CD2BP2, CD3G, CD44, CD59, CD8B, CD99L2, CDC14B,
CDC23, CDC42BPG, CDC50B, CDCA2, CDH5, CDH6, CDH8, CDK19, CDK20, CDK2AP1, CDK3, CDK6, CDK9, CDKN2B, CDRT4, CDS2, CELF6, CELSR2, CENPN, CEP104, CEP250, CEP41, CEP85, CERS1, CERS6,
CFAP206, CFAP263, CFAP418, CFAP65, CFLAR, CGNL1, CHD2, CHD7, CHID1, CHMP1A, CHMP4A, CHMP7, CHRNA9, CHRNE, CHST11, CHST12, CHST15, CHST2, CHST3, CHST4, CHST7, CIAO2B, CIAO3, CILP2, CISD2,
CKAP5, CLCC1, CLCN5, CLCN6, CLCNKA, CLCNKB, CLDN19, CLDN2, CLEC17A, CLEC4E, CLMN, CLPB, CLPTM1L, CLSPN, CLYBL, CMPK2, CMTM4, CNBP, CNDP2, CNGB3, CNKSR3, CNNM3, CNNM4, CNR1, CNST,
CNTN1, CNTN4, COG5, COL18A1, COL22A1, COL23A1, COL4A4, COL9A1, COLGALT1, COLGALT2, COMMD7, COMT, COPS4, CORO1B, CORO6, CORO7, COTL1, COX15, COX19, COXFA4L2, CPEB3, CPLX1, CPLX2, CPN2, CPNE5,
CPPED1, CPSF2, CPSF7, CPT1A, CPXM2, CREBZF, CRISPLD2, CRNKL1, CRP, CRTC3, CRY2, CSMD1, CSMD2, CSNK1D, CSNK1E, CST9, CT62, CTC1, CTDSP2, CTNNA1, CTSC, CTU1, CTXN2, CUX1, CUX2,
CWC27, CXADR, CXCL14, CYB561D1, CYBRD1, CYFIP1, CYLD, CYP19A1, CYP21A2, CYP26B1, CYTH2, D2HGDH, DAB2, DAB2IP, DAGLA, DAGLB, DAND5, DCAF12, DCAF17, DCAF5, DCAF7, DCTN5, DCUN1D5, DCX, DDA1,
DDO, DDX54, DEDD, DEFB132, DEGS2, DEK, DELE1, DENND1B, DGAT1, DGCR8, DGKD, DGKE, DGKQ, DHRS12, DHRSX, DHX40, DICER1, DIDO1, DIRAS1, DISC1, DLG5, DLGAP2, DLGAP3, DLK1, DLX2,
DLX3, DMAC2, DNAAF3, DNAAF9, DNAH11, DNAJB12, DNAJB4, DNAJC14, DNAJC4, DNAJC6, DNASE1L2, DNM3, DOK6, DOT1L, DPH2, DPP4, DPP6, DPYSL5, DRD1, DRG1, DSEL, DST, DSTYK, DTWD1, DTX4,
DUSP4, DUSP8, DVL3, DYRK1A, DZIP3, E2F1, E2F3, EBF4, EBLN2, ECE2, EDA2R, EDC3, EDN3, EEA1, EEF1A1, EFHC1, EFHD1, EFNB3, EFR3B, EFTUD2, EGFLAM, EGFR, EGR3, EGR4, EHD1,
EHD2, EIF2S3, EIF4EBP2, EIF4H, ELFN2, ELL, ELN, ELOF1, ELOVL4, EMILIN2, EMILIN3, EMP2, ENAH, ENAM, ENGASE, ENTPD1, ENTPD7, EOLA1, EPAS1, EPB41L5, EPG5, EPHB4, EPM2AIP1, EPN1, ERBB2,
ERCC2, ERCC6L, ERCC6L2, ERGIC1, ERICH3, ERVV-1, ESR1, ESRRG, ESYT3, ETF1, ETV4, ETV5, EVA1A, EVC, EXOC7, EXPH5, EXTL3, EYA4, EZH1, F11, F11R, F2, F7, F8A1, FABP3,
FAF2, FAIM2, FAM107A, FAM107B, FAM110C, FAM124A, FAM163A, FAM167A, FAM167B, FAM174B, FAM180B, FAM20B, FAM217B, FAM219B, FAM222B, FAM241B, FAM43A, FAM53B, FAM86B1, FAM86C1P, FAM8A1, FARP1, FAXC, FAXDC2, FBLN2,
FBN2, FBRSL1, FBXL12, FBXL17, FBXL19, FBXL2, FBXO22, FBXO44, FBXO45, FBXO9, FBXW8, FCGR3A, FCGR3B, FCRL5, FCRL6, FECH, FEM1C, FFAR3, FGA, FGD4, FGD6, FGF11, FGF14, FGF20, FGF23,
FGFR3, FGL2, FHAD1, FHL3, FKBP10, FKBP1A, FKBP4, FKBP7, FKBP9, FKTN, FN3K, FNBP1, FOS, FOSB, FOXC1, FOXE1, FOXF2, FOXJ2, FOXL2, FOXL2NB, FOXN4, FOXO4, FOXP2, FPR3, FRAS1,
FRMD8, FUS, FUT1, FXN, FZD4, FZD5, FZD8, GAA, GAB3, GABBR2, GABRB2, GABRG1, GAD2, GALNT16, GALNT6, GANAB, GATA4, GATD1, GATM, GCM1, GCN1, GCOM1, GCSAM, GDAP2, GDF11,
GDI1, GDNF, GDPD5, GEN1, GGA2, GGCX, GGT7, GIGYF1, GIPC1, GIPC3, GJA5, GJC1, GJD3, GLG1, GLIS1, GLOD4, GLS, GLYCTK, GMFB, GNG12, GNG7, GNL3L, GNS, GOLGA3, GOLIM4,
GORASP1, GP1BA, GPATCH4, GPATCH8, GPBP1, GPC4, GPD1L, GPKOW, GPR161, GPR173, GPR179, GPR180, GPR68, GPRASP2, GPRC5B, GPX8, GRAMD2A, GRAMD4, GRB10, GRHL2, GRIK3, GRIN2B, GRK3, GRPEL2, GRWD1,
GSTM2, GSTO2, GTF3C3, GTPBP2, GUCY2C, GYPE, GZF1, H1-3, H2AJ, H6PD, HABP2, HACD2, HACD4, HAND2, HAPLN3, HAS3, HAUS5, HDAC11, HDHD5, HECTD2, HECTD4, HEG1, HEMK2, HES2, HEYL,
HGFAC, HGSNAT, HHAT, HIF3A, HIP1, HLA-B, HLA-DQA1, HM13, HMG20A, HMGA1, HMGB1, HMGCL, HNF1A, HNRNPDL, HOOK3, HOXA3, HOXB13, HOXB3, HOXB5, HOXB9, HOXD11, HOXD3, HPSE2, HRCT1, HRH3,
HROB, HS2ST1, HS6ST1, HSD17B14, HSD17B8, HSD3B7, HSF1, HSPA1B, HSPB6, HTR1F, HYCC1, IER2, IGDCC3, IGF2, IGHMBP2, IGLL1, IGLL5, IGSF3, IL12B, IL13RA1, IL17RA, IL1RN, IL20RA, IL2RB, IL36G,
IL36RN, ILF3, ING5, INHBC, INO80, INSIG1, INSR, INTS10, INTS14, INTS3, IP6K1, IPO9, IQCE, IQSEC1, IRAK3, IRF1, IRF6, IRS1, ISOC2, ISY1-RAB43, ITGA11, ITGA2, ITGA4, ITGA7, ITIH5,
ITPKA, ITPRIPL2, ITSN1, ITSN2, IYD, JADE2, JADE3, JAZF1, JKAMP, JMJD6, JMY, JRK, KANSL1, KAT6A, KBTBD11, KCMF1, KCNA6, KCNAB2, KCNE4, KCNIP2, KCNJ10, KCNK10, KCNN1, KCNN3, KCNQ3,
KCP, KCTD15, KCTD2, KCTD4, KDM4D, KDM5B, KDM7A, KEAP1, KHDC4, KHDRBS1, KIAA0040, KIAA0513, KIAA0930, KIAA1328, KIF1A, KIF1B, KIF1C, KIF26A, KIF3B, KL, KLF1, KLF13, KLF4, KLHDC7A, KLHL21,
KLHL24, KLHL25, KLHL3, KLHL31, KLK4, KLRG1, KNCN, KPRP, KRAS, KRT16, KRT5, KRT74, KRT76, KRT80, KXD1, L3MBTL2, LAMC2, LAMP2, LANCL2, LARP1, LARP4, LARP6, LARS2, LCE1E, LCE3D,
LCNL1, LCOR, LDAF1, LDB3, LDHAL6B, LDHD, LDLRAD4, LENG8, LEPROT, LGALS8, LGI2, LGSN, LHFPL3, LILRA6, LILRB2, LIMD2, LIMK1, LIMS2, LIN28A, LIN37, LIN52, LINC01565, LINC02693, LINC02694, LINC03122,
LIPE, LIPG, LIPH, LMF1, LMLN, LMO4, LNX2, LONP2, LPA, LPAR1, LPCAT2, LPIN2, LPO, LPP, LRG1, LRIF1, LRP1, LRP8, LRRC14, LRRC43, LRRC55, LRRC56, LRRC69, LRRN4, LTBP2,
LUC7L, LYNX1, LYPD1, LYPD3, LYRM9, LZTS2, MACC1, MACROD2, MADD, MAFB, MAFG, MAFK, MAGI2, MAGIX, MAGT1, MAL2, MAMDC4, MANEAL, MAP1A, MAP1LC3B, MAP1LC3B2, MAP3K14, MAP9, MAPK1IP1L, MAPK8IP2,
MAPKAP1, MAPKBP1, MAPRE2, MAPT, MARCHF9, MARCKSL1, MARK1, MASP1, MAT2A, MAU2, MBD2, MBNL3, MBOAT1, MBOAT7, MBP, MC2R, MCF2L, MCFD2, MCMBP, MDGA1, MDM2, ME1, MECOM, MECP2, MED13,
MED13L, MED22, MED29, MEF2C, MEGF6, MEIS2, MEPE, MET, METTL16, METTL8, MEX3A, MEX3C, MGA, MGAT3, MGAT4A, MGLL, MGRN1, MGST2, MICAL1, MICAL3, MID2, MIMS2, MITF, MKNK1, MLANA,
MLLT6, MLPH, MLX, MMACHC, MMP14, MMP25, MMUT, MOB1B, MOB3B, MOB3C, MOB4, MPP3, MPPED1, MRE11, MRGPRX2, MRM1, MRPL10, MRPL17, MRPL22, MRPL35, MRPL44, MRPL52, MRPS14, MRRF, MSRB2,
MSTO1, MT-TP, MTAP, MTHFR, MTMR3, MTMR7, MTOR, MTR, MUC17, MUC20, MUC21, MX1, MXD4, MYADM, MYCBP, MYL9, MYLK4, MYNN, MYO5B, MYOG, MYORG, MYPN, N4BP1, N4BP2L2, N4BP3,
NAA38, NACC2, NALF1, NANOS1, NAP1L4, NAT16, NATD1, NAV1, NBAS, NCAM1, NCEH1, NCK2, NCLN, NCOA2, NCS1, NDP, NDRG3, NDST1, NDUFAF4, NECTIN4, NEK6, NEK9, NEURL1, NEURL1B, NEXMIF,
NF1, NF2, NFAM1, NFASC, NFAT5, NFATC4, NFX1, NFYA, NHLRC2, NHSL3, NIBAN2, NINJ1, NIPA1, NKD1, NLGN2, NLRP8, NMNAT2, NOL12, NOVA1, NOXRED1, NPR3, NPSR1, NPTX1, NPTX2, NPTXR,
NR1I2, NRCAM, NRGN, NRIP1, NSD2, NSFL1C, NSG2, NSMF, NSUN7, NT5DC3, NT5M, NTSR1, NUDT11, NUDT16, NUDT16L1, NUDT4, NUMB, NUP62, NUSAP1, NUTM2D, NYNRIN, OAS2, OAS3, OBSCN, ODAD3,
OGFOD2, OGFOD3, OLFML2A, ONECUT2, OPN5, ORAI2, ORAI3, ORMDL1, OSBPL8, OSTF1, OTP, OTULIN, OTULINL, OXGR1, OXTR, P2RX6, P2RY2, P4HTM, PACS2, PACSIN1, PADI2, PADI3, PAG1, PAIP2B, PAK1,
PAK2, PAK5, PALD1, PALM2AKAP2, PANK1, PAPPA, PAQR3, PAQR7, PARD3B, PARD6B, PARP16, PARP9, PARVB, PARVG, PATL1, PAX6, PAX7, PBX1, PCDH17, PCGF3, PCGF5, PCK1, PCP4L1, PCSK2, PCYT2,
PDCD1, PDE10A, PDE6A, PDGFA, PDGFRA, PDGFRB, PDK1, PDPN, PDZD11, PDZRN3, PEAK1, PER3, PERP, PEX19, PEX26, PEX5L, PGAM5, PGAP3, PGBDF, PGD, PGM3, PHACTR2, PHAF1, PHC1, PHF12,
PHF13, PHF14, PHF20L1, PHF24, PHF6, PHLPP1, PIGM, PIK3CD, PILRB, PIM2, PIN1, PINK1, PIP4K2B, PIP5K1C, PISD, PITX1, PKDREJ, PKHD1, PKLR, PKNOX2, PKP2, PLA2G15, PLA2G2F, PLA2G6, PLAAT5,
PLAG1, PLAGL2, PLCB3, PLCXD1, PLCXD3, PLEK, PLEKHA2, PLEKHA7, PLEKHA8, PLEKHB2, PLEKHG4B, PLEKHG5, PLEKHM1, PLSCR3, PLVAP, PLXNA1, PLXNA4, PLXNB2, PMEPA1, PMFBP1, PML, PMM1, PMPCA, PNMA3, PNMA8B,
PNP, PODN, PODXL, POLDIP3, POLE, POLR1F, POLR2D, POLR2E, POLR2M, POMT2, POPDC1, POU2AF1, POU2F1, POU2F3, POU3F1, POU6F1, PPFIA4, PPIL6, PPM1D, PPM1E, PPM1F, PPM1H, PPM1L, PPP1R10, PPP1R12B,
PPP1R15B, PPP1R9A, PPP2R3B, PPP2R5D, PRCD, PRDM15, PRDM16, PRDX2, PREPL, PRF1, PRICKLE2, PRKAB2, PRKAG3, PRKCA, PRND, PROM1, PROSER2, PRR14L, PRR20A, PRR20B, PRR20C, PRR20D, PRR20E, PRR27, PRRX1,
PRSS12, PRSS23, PRXL2B, PSAPL1, PSEN2, PSKH1, PSMB3, PSMC1, PSORS1C2, PTBP3, PTCD3, PTGER3, PTGES2, PTGIR, PTGS1, PTGS2, PTPN18, PTPN5, PTPRC, PTPRCAP, PTPRE, PTPRU, PVR, PXN, PXYLP1,
PYCR3, PYGO2, QKI, RAB11FIP2, RAB11FIP3, RAB11FIP4, RAB33B, RAB3B, RAB3D, RAB43, RAB5B, RAB6B, RAB6C, RABGEF1, RAD18, RAD23A, RAD51B, RAMP3, RANBP6, RAP1GAP2, RASAL2, RASGRP1, RASSF5, RASSF8, RBBP7,
RBBP8NL, RBL1, RBL2, RBM15B, RBM20, RBM25, RBM33, RBPJL, RBPMS2, RC3H1, RCAN1, RCN2, RCOR1, RCOR3, RCSD1, RDH10, RDH11, REEP2, RELL1, RELN, RESF1, RET, RFFL, RFT1, RGS5,
RGS6, RHBDD1, RHO, RHOF, RIMKLA, RLIM, RNF111, RNF112, RNF146, RNF169, RNF183, RNF207, RNF213, RNF220, RNF222, RNF4, RNGTT, RNPEP, RPL22, RPL22L1, RPL28, RPP14, RPS20, RPS23, RPS6KA5,
RPS8, RPTN, RRAGD, RRH, RRP1B, RSPO2, RSU1, RTL5, RTL6, RTN2, RTN3, RUBCN, RUNX3, RXRA, RXRB, S100A7A, S1PR3, SACK1A, SAMD10, SAMD5, SAMD9L, SANBR, SCG3, SCML2, SCN2B,
SCN4A, SCRN1, SDK1, SDK2, SDS, SEC14L1, SEC14L2, SEC14L4, SEC22C, SEL1L, SELENOT, SEMA3G, SEMA4D, SEMA5A, SENP5, SEPTIN11, SEPTIN3, SEPTIN5, SEPTIN9, SERAC1, SERINC5, SERPINB13, SERPINE1, SERTAD2, SERTAD3,
SESTD1, SF3A1, SF3B2, SF3B3, SFMBT2, SFRP2, SFT2D3, SFXN4, SFXN5, SGCD, SGPL1, SGSM3, SH2D1B, SH3BGRL2, SH3BP2, SH3KBP1, SH3PXD2A, SH3PXD2B, SH3TC2, SHB, SHC3, SHISA6, SHISA7, SHISAL1, SHOX,
SHOX2, SHPK, SHROOM2, SHROOM3, SHROOM4, SIAH3, SIGLEC11, SIRAL2, SIRPB2, SIRT4, SIRT5, SIX3, SKAP1, SKI, SKP1, SLA2, SLAMF8, SLC10A7, SLC11A1, SLC12A4, SLC12A5, SLC12A6, SLC12A7, SLC15A3, SLC16A14,
SLC16A2, SLC17A7, SLC19A2, SLC1A2, SLC1A4, SLC22A12, SLC22A15, SLC22A4, SLC24A1, SLC24A2, SLC24A4, SLC25A40, SLC25A45, SLC25A53, SLC26A2, SLC27A4, SLC2A13, SLC30A8, SLC34A1, SLC35B4, SLC35E1, SLC36A1, SLC38A12, SLC38A5, SLC39A8,
SLC39A9, SLC41A1, SLC41A3, SLC46A1, SLC48A1, SLC5A9, SLC6A1, SLC6A17, SLC6A19, SLC6A2, SLC7A11, SLC7A5, SLC7A6OS, SLC8B1, SLC9A8, SLCO1A2, SLCO4C1, SLCO5A1, SLFN13, SLTM, SLX9, SMAD3, SMAD9, SMAP2, SMARCA1,
SMARCD1, SMC1A, SMC1B, SMCHD1, SMCR8, SMG1, SMIM12, SMIM3, SMO, SMURF1, SMYD4, SNAPIN, SNPH, SNUPN, SNX29, SNX30, SNX8, SNX9, SOCS4, SORCS2, SORCS3, SOX1, SOX11, SOX12, SOX13,
SOX18, SP5, SP6, SPATS2L, SPECC1L, SPEG, SPG7, SPHKAP, SPINK9, SPIRE2, SPNS2, SPOCK1, SPOCK2, SPRED2, SPRR2B, SPRR2E, SPRY3, SPSB3, SPSB4, SPTBN2, SPTLC3, SREBF2, SRF, SRGAP2, SRGAP3,
SRL, SRPK2, SRRM2, SRRM4, SRSF6, SRSF7, SRXN1, SS18L1, SSR1, SSR3, SSTR1, ST7L, ST8SIA2, STAT2, STK10, STK16, STK32C, STK40, STMN3, STOM, STPG4, STRIP1, STRN, STUM, STX16,
STX17, STX1B, STX7, SUDS3, SUFU, SUPT3H, SUPT7L, SV2B, SWI5, SYCE1L, SYN2, SYN3, SYNCRIP, SYNE3, SYNGAP1, SYNGR3, SYNJ2BP, SYNPO, SYS1, SYVN1, TAB2, TACC1, TACC2, TACR2, TADA1,
TADA2B, TAF5L, TAOK1, TBC1D13, TBC1D22A, TBC1D22B, TBC1D24, TBC1D25, TBC1D30, TBC1D5, TBL1XR1, TBX1, TBX2, TCAP, TCF19, TCF3, TCHP, TEF, TENM4, TENT5B, TESK1, TESMIN, TEX22, TFDP2, TGFBR2,
TGIF1, TGOLN2, THAP2, THAP3, THAP6, THAP9, THEM4, THEM6, THNSL2, THPO, THRA, TIAM1, TICRR, TIE1, TIMP1, TK2, TKTL1, TLCD5, TLR2, TLR4, TMCC1, TMED10, TMEM106A, TMEM106B, TMEM106C,
TMEM120B, TMEM121B, TMEM125, TMEM132E-DT, TMEM134, TMEM161A, TMEM164, TMEM176A, TMEM176B, TMEM207, TMEM214, TMEM235, TMEM236, TMEM52B, TMEM62, TMEM64, TMEM87B, TMEM92, TMEM97, TMPPE, TMT1B, TMTC1, TMX3, TNF, TNFAIP2,
TNFAIP3, TNFRSF10C, TNFRSF13B, TNFRSF19, TNFSF12, TNFSF15, TNNI1, TNRC6B, TNRC6C, TOM1L2, TOMM6, TOR1B, TOR4A, TP73, TPBG, TPCN1, TPD52L1, TPP1, TPRA1, TPRG1, TRABD, TRAF1, TRAK2, TRAPPC14, TREML2,
TRERF1, TRIB2, TRIB3, TRIM13, TRIM14, TRIM17, TRIM25, TRIM39, TRIM44, TRIM46, TRIM54, TRIM58, TRIM6, TRIM62, TRIM67, TRIM68, TRIM9, TRIP13, TRIP6, TRL-AAG2-3, TRMT9B, TRPM2, TRPM7, TRPS1, TRPV1,
TRRAP, TSHZ2, TSLP, TSPAN10, TSPAN11, TSPAN32, TSPAN6, TSPEAR, TSPYL5, TSPYL6, TSSK6, TTC13, TTC22, TTC9, TTYH2, TUB, TUBGCP4, TUFT1, TUSC1, TVP23C-CDRT4, TXLNA, TXNDC15, TXNDC5, TYR, UBA1,
UBASH3B, UBE2D2, UBE2D4, UBE2G2, UBE2QL1, UBE2Z, UBIAD1, UBN2, UBTD2, UBXN2B, UBXN7, UCHL5, UCMA, UHRF1, ULK3, UMPS, UNC119B, UNC45B, UNKL, UQCC3, USH1G, USP18, USP22, UTRN, VANGL1,
VASH1, VASP, VAT1, VAX1, VCL, VDAC1, VEGFA, VEPH1, VEZF1, VMA22, VPS26B, VPS26C, VPS39, VPS53, VSIG10L, VSIR, VSTM4, VTA1, VTI1A, VWCE, WASF3, WBP1L, WDHD1, WDR33, WDR37,
WDR45B, WDR7, WDR89, WFDC1, WIPF3, WIPI2, WIZ, WNT2B, WNT4, WNT5A, WNT7B, WNT9A, WWOX, XCL1, XIRP1, XKR4, XKR5, XKR9, XPNPEP2, XPNPEP3, XPO5, XRN1, YEATS2, YPEL4, ZBED1,
ZBTB18, ZBTB33, ZBTB34, ZBTB40, ZBTB43, ZBTB44, ZBTB6, ZC3H12D, ZC3H14, ZC3HAV1, ZCCHC14, ZDHHC18, ZDHHC21, ZDHHC22, ZDHHC3, ZDHHC9, ZFAND1, ZFAND3, ZFAND5, ZFHX2, ZFP41, ZFP42, ZFTA, ZFYVE1, ZFYVE27,
ZFYVE28, ZHX3, ZIC2, ZMAT2, ZMYND11, ZNF112, ZNF117, ZNF12, ZNF189, ZNF195, ZNF208, ZNF215, ZNF23, ZNF24, ZNF25, ZNF260, ZNF264, ZNF268, ZNF280C, ZNF287, ZNF365, ZNF417, ZNF445, ZNF469, ZNF470,
ZNF471, ZNF518A, ZNF555, ZNF562, ZNF578, ZNF587, ZNF605, ZNF611, ZNF618, ZNF629, ZNF652, ZNF670, ZNF691, ZNF695, ZNF704, ZNF707, ZNF710, ZNF716, ZNF737, ZNF740, ZNF747, ZNF772, ZNF808, ZNF81, ZNF831,
ZNF862, ZNF865, ZNF91, ZP4, ZRANB1, ZSCAN2, ZSWIM5

Set: hsa-miR-1292
